Organism: Mus musculus
Source: Gene Ontology annotations
Aspect: biological process
Evidence codes: IMP mutant phenotype

Genes annotated directly (1):
- Gng8 (guanine nucleotide binding protein (G protein), gamma 8): acts upstream of or within, IMP (occurs in accessory olfactory bulb) PMID:23836683

GO term: cellular response to pheromone
Any process that results in a change in state or activity of a cell (in terms of movement, secretion, enzyme production, gene expression, etc.) as a result of a pheromone stimulus.
Identifier: GO:0071444
Synonyms: cellular pheromone response
Parent terms: is a response to pheromone; is a cellular response to chemical stimulus
